Organism: Mus musculus
Source: miEAA, miRTarBase mature

microRNAs (8):
mmu-miR-466d-5p, mmu-miR-466i-5p, mmu-miR-466k, mmu-miR-466l-5p, mmu-miR-466n-5p, mmu-miR-592-5p, mmu-miR-669b-5p, mmu-miR-669n

microRNA set: Barhl2
